Organism: Xenopus tropicalis
Source: Gene Ontology annotations
Aspect: cellular component
Evidence codes: IBA biological aspect of ancestor; IEA electronic annotation

Genes annotated directly (5):
- sycp2 (synaptonemal complex protein 2): is active in, IBA
- sycp2l (synaptonemal complex protein 2 like): is active in, IBA
- ncapd3 (non-SMC condensin II complex subunit D3): located in, IEA | is active in, IBA
- ncapd2 (non-SMC condensin I complex subunit D2): is active in, IBA
- cenpc (centromere protein C): located in, IEA

Further genes annotated to more specific terms (57):
- cenpe (centromere protein E)
- meikin (meiotic kinetochore factor)
- cenphl (centromere protein H like)
- aurka (aurora kinase A)
- clasp1 (cytoplasmic linker associated protein 1)
- cenpt (centromere protein T)
- plk5 (polo like kinase 5 (inactive))
- cenpw (centromere protein W)
- cenph (centromere protein H)
- ckap5 (cytoskeleton associated protein 5)
- zwilch (zwilch kinetochore protein)
- mad2l1 (mitotic arrest deficient 2 like 1)
- sgo1 (shugoshin 1)
- TGas113e22.1
- spout1 (SPOUT domain containing methyltransferase 1)
- plk3 (polo-like kinase 3)
- dsn1 (DSN1 homolog, MIS12 kinetochore complex component)
- anapc16 (anaphase promoting complex subunit 16)
- cenpi (centromere protein I)
- ska1 (spindle and kinetochore associated complex subunit 1)
- birc5l (baculoviral IAP repeat-containing 5 like)
- ska2 (spindle and kinetochore associated complex subunit 2)
- lrwd1 (leucine-rich repeats and WD repeat domain containing 1)
- sgo2 (shugoshin 2)
- ttk (TTK protein kinase)
- pmf1 (polyamine-modulated factor 1)
- seh1l (SEH1 like nucleoporin)
- nde1 (nudE neurodevelopment protein 1)
- incenp (inner centromere protein)
- mis12 (MIS12 kinetochore complex component)
- pafah1b1 (platelet activating factor acetylhydrolase 1b regulatory subunit 1)
- cenpo (centromere protein O)
- dctn1 (dynactin subunit 1)
- mad1l1 (mitotic arrest deficient 1 like 1)
- spc25 (SPC25, NDC80 kinetochore complex component)
- knstrn (kinetochore localized astrin (SPAG5) binding protein)
- zw10 (zw10 kinetochore protein)
- aurkb (aurora kinase B)
- meaf6 (MYST/Esa1-associated factor 6)
- nuf2 (NDC80 kinetochore complex component NUF2)
- bub3 (BUB3 mitotic checkpoint protein)
- znf207 (zinc finger protein 207)
- plk2 (polo-like kinase 2)
- tex14 (testis expressed 14, intercellular bridge forming factor)
- birc5 (baculoviral IAP repeat containing 5)
- plk1 (polo like kinase 1)
- kntc1 (kinetochore associated 1)
- ska3 (spindle and kinetochore associated complex subunit 3)
- bub1b (BUB1B, mitotic checkpoint serine/threonine kinase)
- bub1 (BUB1 mitotic checkpoint serine/threonine kinase)
- gpatch11 (G-patch domain containing 11)
- mtbp (MDM2 binding protein)
- spdl1 (spindle apparatus coiled-coil protein 1)
- spc24 (SPC24, NDC80 kinetochore complex component)
- ndc80 (NDC80 kinetochore complex component)
- nsl1 (NSL1, MIS12 kinetochore complex component)
- ndel1 (nudE neurodevelopment protein 1 like 1)

GO term: condensed chromosome, centromeric region
The region of a condensed chromosome that includes the centromere and associated proteins, including the kinetochore. In monocentric chromosomes, this region corresponds to a single area of the chromosome, whereas in holocentric chromosomes, it is evenly distributed along the chromosome.
Identifier: GO:0000779
Synonyms: condensed chromosome, centric region
Parent terms: is a chromosome, centromeric region; part of condensed chromosome
Child terms with annotated genes: kinetochore (58)
